# Rheumatic Disease Of Heart Valve

Organism: Homo sapiens
Source: Harmonizome dataset DisGeNET Gene-Disease Associations
Set type: disease
Association: gene-disease associations curated from genetic association studies
Measurement: genetic association by data aggregation from genome-wide association and other genetic association studies

Genes (11):
MVP, RBM45, DNMT1, AGTR1, IL1A, ITGA5, CALR, HLA-DPB1, TGFB1, HLA-DRB1, ICAM1

Link: https://www.disgenet.org/browser/0/1/0/C0264757
